Compounds and their targets, Probes & Drugs
Organism: Homo sapiens

example 5 [WO2023245150]: KAT6A (binding agent)
WM-3835: KAT6A (biochemical pActivity 7.96); KAT7 (inhibitor; biochemical pActivity 7.49; cellular pActivity 6.53)
PRIFETRASTAT: KAT6A (inhibitor; biochemical pActivity 7.52); KAT6B (inhibitor; biochemical pActivity 8.38)
OP-3136: KAT6A (inhibitor; biochemical pActivity 7.96)
compound 35 [US12091406]: KAT6A (inhibitor; biochemical pActivity 8.0)
MC4033: KAT8 (biochemical pActivity 5.12)
MC4171: KAT8 (biochemical pActivity 5.39)
kaliotoxin: KCNA1 (blocker; biochemical pActivity 7.4); KCNA3 (blocker; biochemical pActivity 9.2); KCNMA1 (blocker; biochemical pActivity 7.7)
PD119493: KCNA1 (cellular pActivity 5.37); KCNAB1 (cellular pActivity 4.78); KCNA4 (cellular pActivity 5.64)
mast cell degranulating peptide: KCNA2 (blocker; biochemical pActivity 6.4); KCNA6 (blocker; biochemical pActivity 8.0); KCNA1 (blocker; biochemical pActivity 6.3)
NALANTHALIDE: KCNA3 (biochemical pActivity 5.41)
PD179532: KCNA3 (biochemical pActivity 6.08)
PD178543: KCNA3 (biochemical pActivity 6.38)
PD234206: KCNA3 (biochemical pActivity 6.4; cellular pActivity 6.4)
UK-78282: KCNA3 (biochemical pActivity 6.55; cellular pActivity 6.7)
PD129460: KCNA3 (biochemical pActivity 8.3; cellular pActivity 6.93)
CHEMBL3609092: KCNA3 (biochemical pActivity 9.4; cellular pActivity 10.15)
CORREOLIDE: KCNA3 (blocker; biochemical pActivity 7.55)
PD119479: KCNA3 (cellular pActivity 5.24); KCNN4 (cellular pActivity 5.68)
TRAM-34: KCNA3 (cellular pActivity 5.3); KCNN4 (inhibitor; biochemical pActivity 7.8; cellular pActivity 7.7)
PD180531: KCNA3 (cellular pActivity 6.82)
CORRELOID: KCNA3 (cellular pActivity 6.87)
KV1.3-IN-1: KCNA3 (cellular pActivity 6.87); KCNA2 (cellular pActivity 6.51); KCNA1 (cellular pActivity 6.91)
SULAMSEROD: KCNA5 (blocker)
S 9947: KCNA5 (blocker; biochemical pActivity 6.4; cellular pActivity 6.16); KCNA3 (cellular pActivity 5.64); KCNK3 (cellular pActivity 6.7)
DPO-1: KCNA5 (blocker; biochemical pActivity 7.3; cellular pActivity 7.52)
PD180286: KCNA5 (cellular pActivity 4.79)
PD242560: KCNA5 (cellular pActivity 4.86); KCNH2 (cellular pActivity 4.24)
PD217663: KCNA5 (cellular pActivity 4.99)
PD217770: KCNA5 (cellular pActivity 5.04)
PD180660: KCNA5 (cellular pActivity 5.15)
PD187559: KCNA5 (cellular pActivity 5.17)
PD217321: KCNA5 (cellular pActivity 5.37)
PD187311: KCNA5 (cellular pActivity 5.39)
PD181473: KCNA5 (cellular pActivity 5.49)
PD181009: KCNA5 (cellular pActivity 6.0)
PD180932: KCNA5 (cellular pActivity 6.03)
PD180592: KCNA5 (cellular pActivity 6.59)
PD180589: KCNA5 (cellular pActivity 6.69)
BMS-394136: KCNA5 (cellular pActivity 7.3)
